Organism: Bos taurus
Source: Gene Ontology annotations
Aspect: biological process
Evidence codes: IEA electronic annotation

Genes annotated directly (2):
- SLC22A16 (solute carrier family 22 member 16): involved in, IEA
- SLC22A2 (solute carrier family 22 member 2): involved in, IEA

Further genes annotated to more specific terms (7):
- AQP8 (aquaporin 8)
- FLVCR1 (FLVCR choline and heme transporter 1)
- LOC509034 (heme transporter FLVCR2)
- RHAG (Rh associated glycoprotein)
- SLC18A2 (solute carrier family 18 member A2)
- SLC44A1 (solute carrier family 44 member 1)
- SLC44A2 (solute carrier family 44 member 2)

GO term: amine transport
The directed movement of amines, including polyamines, organic compounds containing one or more amino groups, into, out of or within a cell, or between cells, by means of some agent such as a transporter or pore.
Identifier: GO:0015837
Parent terms: is a nitrogen compound transport
Child terms with annotated genes: aminergic neurotransmitter loading into synaptic vesicle (1); methylammonium transport (2); ethanolamine transport (4)
